Organism: Rattus norvegicus
Source: Gene Ontology annotations
Aspect: biological process
Evidence codes: IBA biological aspect of ancestor

Genes annotated directly (1):
- Swt1 (SWT1 RNA endoribonuclease homolog): involved in, IBA

GO term: nuclear mRNA surveillance of mRNP export
The set of processes involved in identifying and degrading incorrectly formed or aberrant nuclear mRNPs docked at the nuclear pore complex prior to export to the cytoplasm.
Identifier: GO:0071032
Synonyms: nuclear mRNA catabolic process of mRNAs in aberrant mRNPs; nuclear mRNA quality control of mRNAs in aberrant mRNPs
Parent terms: is a nuclear mRNA surveillance
